voltage-gated monoatomic cation channel activity
Xenopus laevis, Gene Ontology annotations

Enables the transmembrane transfer of a cation by a voltage-gated channel. A cation is a positively charged ion. A voltage-gated channel is a channel whose open state is dependent on the voltage across the membrane in which it is embedded.

Identifier: GO:0022843
Parent terms: is a voltage-gated monoatomic ion channel activity; is a monoatomic cation channel activity
Child terms with annotated genes: voltage-gated calcium channel activity (17); voltage-gated potassium channel activity (85); voltage-gated proton channel activity (2)
Aspect: molecular function
Evidence codes: IEA electronic annotation

Genes annotated directly (2):
- kcnq1.L (potassium channel, voltage gated KQT-like subfamily Q, member 1 L homeolog): enables, IEA
- kcnq1.S (potassium channel, voltage gated KQT-like subfamily Q, member 1 S homeolog): enables, IEA

Further genes annotated to more specific terms (102):
cacng1.S kcne1.L kcnj2.S kcnh5.L cacnb2.S kcnj21.L kcne5.L kcnj3.S kcnj14.L kcna6.L kcnab1.L kcnh4.L cacna1s.S kcnc3.L kcna10.L kcnq2.L kcna2.L cacng4.L kcna7.S cacnb3.L kcnj12.S kcnq4.S kcnd3.S kcne4.S kcnab3.S
kcna1.S snap25.S kcnab3.L cnga3.L kcnab1.S kcna10.S kcnh5.S kcna5.L kcnc1.S kcnj5.S cacng1.L kcnj10.S kcnf1.L kcna3.L kcnj15.S kcns1.L kcnj13.S cacna1b.S hvcn1.S kcnab2.S cacnb1.L kcnj12.L kcnj11.S cacnb3.S kcnd3.L
hvcn1.L kcnv1.L cacnb1.S kcnj1.L kcne2.L kcna2.S kcnj10.L kcnj5.L cacnb2.L cacna1c.S kcnj8.S kcnk15.S kcnj2.L kcna4.S ncs1.L cnga2.L kcng4.S kcna1.L kcnj8.L kcnj14.S cacnb4.S kcnb2.S kcnj15.L kcnc2.S kcnj9.L
kcnh6.S kcnd1.S cacna1i.L kcnj11.L kcne3.S snap25.L kcnj1.S kcnj16.S kcnv2.L kcnj21.S kcnj16.L kcng2.S cacng4.S kcnab2.L kcnj22.L kcnh3.L kcng4.L kcna3.S kcna7.L kcng3.L cacnb4.L kcns3.S kcng3.S kcna6.S kcnb1.S
kcng2.L kcnf1.S
